negative regulation of axon regeneration
Homo sapiens, miEAA, miRPathDB GO Biological process mature

microRNAs (6):
- hsa-miR-20a-5p
- hsa-miR-1257
- hsa-miR-519a-3p
- hsa-miR-34a-3p
- hsa-miR-519c-3p
- hsa-miR-145-5p
